# Teebi hypertelorism syndrome 2

Organism: Homo sapiens
Source: Alliance of Genome Resources disease annotations
Evidence codes: IAGP association of genotype and phenotype

A Teebi hypertelorism syndrome that has material basis in mutation in heterozygous mutation in the CDH11 gene on chromosome 16q21.

Associated genes (1):
- CDH11 (cadherin 11): implicated, IAGP

Identifier: DOID:0081074
Synonyms: TBHS2
Parent terms: is a Teebi hypertelorism syndrome
